Set: regulation of blood pressure
Species: Danio rerio
Database: FishEnrichr library Phenotype GeneRIF
Set type: genes linked to the term through PubMed papers that mention both

Genes (12):
- sim1a (SIM bHLH transcription factor 1a)
- mylk3 (myosin light chain kinase 3)
- tert (telomerase reverse transcriptase)
- ccm2 (CCM2 scaffold protein)
- krit1 (KRIT1 ankyrin repeat containing)
- otpb (orthopedia homeobox b)
- avp (arginine vasopressin)
- plcg1 (phospholipase C, gamma 1)
- cav1 (caveolin 1)
- cldn5a (claudin 5a)
- birc5a (baculoviral IAP repeat containing 5a)
- vegfaa (vascular endothelial growth factor Aa)
